Organism: Homo sapiens
Source: Enrichr library DepMap CRISPR GeneDependency CellLines 2023
Set type: genes whose CRISPR knockout reduces the fitness of a cancer cell line
Resource: https://depmap.org/

Genes (430):
MRM3, SLC3A2, MED23, WARS2, OR4C46, POLR1G, SCAF4, LARS2, LEMD2, RCE1, CPAMD8, IRS2, AQP7, COQ5, PIGH, SUZ12, XRCC2, ALX3, UBE2V1, THOC6, PGP, TCERG1, CEP131, GLS, DPH6,
CDK6, NDUFB8, SLC30A9, C1D, C9orf78, PGM3, TOX4, MAPK1, ATP5PO, CIAO2A, MXRA7, GPR137, PARS2, PARN, ORC3, GPATCH1, HSPA13, RPRD1B, UFM1, NDUFA13, MRPS33, HEMK2, LCE1B, GOT2, RPP25L,
TIMM17A, COX4I1, SDHB, STARD7, IMPDH2, APEX2, SLC6A8, TKT, GOLGA8R, ENDOG, MRPS18B, NR2C2AP, INS, DNAJA1, PRAMEF18, RNF25, ELMO2, ISCA1, GTPBP10, ALG8, POT1, UBE2T, TWNK, GCSH, EMC4,
TEN1, BCS1L, RANBP1, MTFMT, NDUFS1, FLII, COX5B, PRKRIP1, MRPL11, CHD8, RNASEH2C, DIDO1, FH, MANF, BMPR2, TRMT10C, TRIT1, CHD1, DET1, HNRNPF, CPOX, KRTAP5-1, G6PD, USP18, CEP55,
MSL1, RARS2, AARS2, PPIP5K2, SLC2A1, DOLPP1, OLA1, CRYGD, DNAAF5, LAGE3, EARS2, DRAP1, MED19, BMPR1A, C17orf58, DOT1L, MRPL18, VEZT, MED10, PTCD1, H3-3B, MRM2, PINX1, RRAGA, ITGAV,
H2AC7, NDUFB6, ICE2, PEF1, TDP2, C1QBP, OR6C6, BRPF1, PAPOLA, RAB6A, DCPS, DNAJB6, TSLIG3B, GLRX5, GOLGA8N, SETD2, GMNN, PNKP, MRPS26, PTBP1, UFC1, ENO1, EIF5AL1, NDUFA3, EIF4H,
MLLT1, MRPS35, BAZ1B, LHX1, MRPL23, SLC38A2, MRPL54, HEATR3, CUL2, SMARCA4, HARS2, AKIRIN1, SLC33A1, PITRM1, UBAP2L, MRPS25, COX6C, DPY19L2, SSBP3, ATP5PF, ARHGEF5, SYNCRIP, HOXA3, COX6B1, EZH2,
TRMT61A, ZNF143, ARID2, RBM10, OXSM, CTC1, WDR59, IDH3A, SOCS5, COXFA4, VEZF1, EAF1, CBFB, NFU1, JMJD6, BRAT1, PFAS, CARS2, KMT2A, LIAS, H2AC8, PSMG1, CYC1, UBR5, TMEM11,
OR2M3, MTG1, EMC1, STT3A, RAF1, MRE11, GPAT2, MCTS1, MRPL22, MRPS28, WASHC2C, NUTM2A, WDR4, DPY30, CNTROB, FIS1, RUNX1, NOA1, XRCC1, GFM1, SDHA, SSBP1, NDUFA1, TUBB4B, NSMCE1,
NXT1, METTL17, RIC8A, TUBE1, MRPL9, MT2A, GPI, COA7, DOLK, SACS, KLF16, HSD17B10, ERCC4, COIL, MEN1, ZBTB7A, CRAMP1, RHOA, KIF14, INTS15, PYGO2, PIAS1, ADAT3, DNLZ, MAPK14,
MBNL1, IFITM2, NDUFA2, CLUH, MED16, MRPL28, PCNX3, CDC42EP2, MYG1, GFM2, DPH2, MED15, HNRNPA1L2, MRPS7, ARMC5, FOXRED1, CTBP2, SLC7A1, ASH1L, PTP4A2, NSUN4, ABHD17A, TAPT1, HSD3B1, SLC4A7,
HSPA14, GOLGA6D, TAF4, UBA5, DLST, GOLGA8M, MIPEP, MPRIP, MRPL58, CACNB3, NACC1, LMNA, KRTAP5-3, AXIN1, INTS14, SGCE, AASDHPPT, FPGS, CWC25, MRPS9, NDUFA8, MRPL12, SNRPA, ZNHIT1, MTRF1L,
MRPL20, COA6, FOSL2, COA5, OR1D5, FOSL1, ACVR1B, CNN2, E2F3, LDB1, PMM2, RTRAF, UQCRB, COP1, DNAJC30, MRPS15, KATNB1, NDUFAF2, CTAGE9, FARS2, COQ2, KMT2D, MTX2, SCG5, TBC1D10C,
AIP, TAFAZZIN, NME6, SEPHS2, ASH2L, NGRN, MRPS2, PSMF1, LRRC37A3, SLC25A26, ADAT2, OR2V1, MIOS, NKX2-1, SHOC2, IPO5, UQCRQ, MEAF6, UQCC3, ATP5MG, DMAC1, MICOS10, ADSS2, OR1E2, MRPS17,
SLC4A5, TFB1M, POLG, MEIS2, VPS16, MRPL47, NDE1, TPRKB, MED24, LIG1, ZMYND8, NFATC2IP, RPIA, MAP3K4, AIFM1, ERCC1, FANCI, MRPL16, ODR4, MIMS1, DDX28, CTDNEP1, SLX4, WDR48, GOLGA6B,
KRTAP4-8, METTL15, HIC1, METTL1, KAT6A, NDUFB4, RFWD3, SEPSECS, NDUFV1, MED7, NDUFAF3, ZC3H10, GATB, LENG8, SCYL1, MRPL19, PRORP, CHTF8, AURKAIP1, NRAS, DPH1, SERF2, MLX, OR4D9, MRPL40,
QRSL1, MRPS31, COQ7, IBA57, SLC25A38, CITED2, HK1, HCN2, MRPL24, MRPS27, SLC7A5, TIPARP, SDHAF2, SPATA31A7, PAGR1, LARP4, NUBPL, API5, DARS2, EED, PPA2, USP1, KDM8, PAXIP1, MRPS6,
STAG2, CCDC51, LSM12, YPEL1, AHCYL1

Gene set: TT2609-C02
